Cell type: Inflammatory cancer-associated fibroblast, Lung, Lung Adenocarcinoma
Species: Homo sapiens
Database: CellMarker 2.0
Papers: Single-cell transcriptome analysis revealed a suppressive tumor immune microenvironment in EGFR mutant lung adenocarcinoma. Journal for immunotherapy of cancer 2022 (PMID 35140113)
Tissue: Lung
Condition: Lung Adenocarcinoma

Marker genes (1):
- CFD (complement factor D): experiment (PMID 35140113)
